Organism: Xenopus laevis
Source: Xenbase phenotype annotations

Genes whose perturbation gives this phenotype (2):
- adprhl1.L (ADP-ribosylhydrolase like 1 L homeolog): morpholino injection PMID:32726316; CRISPR PMID:32726316
- adprhl1.S (ADP-ribosylhydrolase like 1 S homeolog): morpholino injection PMID:32726316; CRISPR PMID:32726316

Phenotype: abnormal development of cardiac ventricle
An abnormal development of the cardiac ventricle.
Identifier: XPO:0132821
